# RPS6KA4 (ribosomal protein S6 kinase A4)

Organism: Homo sapiens
Source: KEA3, Cheng.PPI library
Content: binding partners compiled by Cheng and colleagues

Interacting proteins (12):
- ATF1 (activating transcription factor 1)
- CREB1 (cAMP responsive element binding protein 1)
- FOS (Fos proto-oncogene, AP-1 transcription factor subunit)
- HMGN1 (high mobility group nucleosome binding domain 1)
- MAP2K1 (mitogen-activated protein kinase kinase 1)
- MAPK1 (mitogen-activated protein kinase 1)
- MAPK14 (mitogen-activated protein kinase 14)
- MAPK3 (mitogen-activated protein kinase 3)
- NEDD4 (NEDD4 E3 ubiquitin protein ligase)
- SH3KBP1 (SH3 domain containing kinase binding protein 1)
- SIRT3 (sirtuin 3)
- SUMO2 (small ubiquitin like modifier 2)
